Organism: Mus musculus
Source: Gene Ontology annotations
Aspect: biological process
Evidence codes: IBA biological aspect of ancestor; IEA electronic annotation; ISO sequence orthology

Genes annotated directly (4):
- Apoa2 (apolipoprotein A-II): involved in, IEA; ISO
- Apoc1 (apolipoprotein C-I): involved in, IBA; IEA; ISO
- Apoc2 (apolipoprotein C2): involved in, IEA; ISO
- Nfkbia (nuclear factor of kappa light polypeptide gene enhancer in B cells inhibitor, alpha): acts upstream of, ISO

Further genes annotated to more specific terms (11):
- Srebf2 (sterol regulatory element binding factor 2)
- Pla2g10 (phospholipase A2, group X)
- Irak1 (interleukin-1 receptor-associated kinase 1)
- Shh (sonic hedgehog signaling molecule)
- Apoe (apolipoprotein E)
- Egf (epidermal growth factor)
- Adipoq (adiponectin, C1Q and collagen domain containing)
- Pcsk9 (proprotein convertase subtilisin/kexin type 9)
- Abca2 (ATP-binding cassette, sub-family A member 2)
- Mapk3 (mitogen-activated protein kinase 3)
- Apoc3 (apolipoprotein C-III)

GO term: negative regulation of cholesterol transport
Any process that stops, prevents, or reduces the frequency, rate or extent of the directed movement of cholesterol into, out of or within a cell, or between cells, by means of some agent such as a transporter or pore.
Identifier: GO:0032375
Synonyms: down regulation of cholesterol transport; down-regulation of cholesterol transport; downregulation of cholesterol transport
Parent terms: is a negative regulation of sterol transport; is a regulation of cholesterol transport
Regulates: negatively regulates cholesterol transport
Child terms with annotated genes: negative regulation of intracellular cholesterol transport (2); negative regulation of cholesterol import (3); negative regulation of cholesterol efflux (8)
